Disease: Hyperkeratosis lenticularis perstans
Species: Homo sapiens
Database: DisGeNET, all sources
UMLS: C0263420
Class: Disease or Syndrome

Score below 0.1, mostly text-mined (18):
APOE LDLR LPL CETP APOB APOC3 CD40 CR2 EGFR LCAT LPA NPPA NPPB OLR1 MAPK8 PDLIM7 APOA5 HLP
